Organism: Homo sapiens
Source: Harmonizome
Disease-gene interactions from manually curated literature

EGR2 (Charcot-Marie-Tooth disease, Type 1D)
IGF2, H19, FOXP2, GH2, CSH1, RSS (Silver-Russell Syndrome; OMIM mapping confirmed by DO. [LS]. (Human Disease Ontology, DOID_14681))
SAT1 (Keratosis Follicularis Spinulosa Decalvans, X-Linked)
ANG (Acute-Phase Reaction)
DSPP (Deafness, Autosomal Dominant 39, with Dentinogenesis Imperfecta 1)
MYP5 (Myopia 5)
LVNC2 (LEFT VENTRICULAR NONCOMPACTION 2)
AFA (Ankyloblepharon filiforme adnatum cleft palate)
HNF1B (Prostate Cancer, Hereditary, 11)
TYMS, GHSR (Digestive System Neoplasms)
SERPING1 (Complement Component 4, Partial Deficiency Of)
CTLA4 (Diabetes Mellitus, Insulin-Dependent, 12)
KCNE3 (Brugada Syndrome 6)
FLCN (Pneumothorax, Primary Spontaneous)
COD2 (Cone-Rod Dystrophy, X-Linked, 2)
LYZ, FGA, APOA1 (Amyloidosis, familial visceral)
CYP2A6, VKORC1, F9, CYP2C9 (Coumarin Resistance)
SMO (Maxillary Neoplasms)
PLCE1 (NEPHROTIC SYNDROME, TYPE 3)
LRAT (Leber Congenital Amaurosis 14)
RSPO4, SOX9 (Anonychia congenita; OMIM mapping confirmed by DO. [SN]. (Human Disease Ontology, DOID_0050643))
PDE6H (Retinal Cone Dystrophy 3A)
MCAM (Autoimmune Diseases of the Nervous System)
NPPA (Atrial Fibrillation, Familial, 6)
CYBB (Granulomatous Disease, Chronic, X-Linked)
SPTAN1 (EPILEPTIC ENCEPHALOPATHY, EARLY INFANTILE, 5)
ATRX (Alpha-Thalassemia Myelodysplasia Syndrome)
CLCN5 (Nephrolithiasis, X-Linked Recessive, with Renal Failure)
NIPA1 (Spastic paraplegia 6, autosomal dominant)
AIS2 (AUTOIMMUNE DISEASE, SUSCEPTIBILITY TO, 2)

Collection: CTD Gene-Disease Associations
